microRNA set: RPL6
Species: Homo sapiens
Database: miEAA, miRTarBase mature

microRNAs (2):
- hsa-miR-16-5p
- hsa-miR-26b-5p
